Organism: Homo sapiens
Source: ChEA3 tissue library, hematopoietic
Content: genes co-expressed with the factor in samples of this tissue

Co-expressed genes (300):
DEFA11P, AC005040.3, EDA2R, ARID5B, ZNF271P, ZNF891, OR2AT1P, OR1S1, ERG, RP11-368M16.6, RP11-1166P10.8, RP11-274B21.12, RP11-140L24.3, RP11-241I20.4, SCLY, TMOD2, RMI1, ANKRD33B, ATPAF1, VIPAS39, Z97634.3, DEMA1, PTCHD3P1, MTRF1, RNF207,
DCK, RP11-55J15.2, TCF23, MOGAT3, LRRC74BNL, ARHGEF4, NPFFR1, TFAP4, CCDC40, NPFFR2, GGT6, SYNPO2L, CA5A, APOBEC3F, MPLKIP, TMEM130, ADAM29, CHST6, VSTM4, C3orf70, PDE4C, SSTR2, ZFP2, CPT1C, ZNF483,
AC073065.3, DRAXIN, TLCD2, PRSS27, TSPAN10, SLC29A4, RP1-296G17.3, KIF25, SH2D4B, IQANK1, EEF2K, NPHP1, HAP1, ZNF713, PRR27, PAEP, DNAJC18, B3GAT2, KCNK3, YWHAQP5, KLC3, CFAP74, SLC7A14, MYH7B, RABIF,
SOCS6, OLAH, CTC-543D15.1, SLC25A42, P2RX5-TAX1BP3, IRF2, EIF4E3, PLXDC1, CCDC27, UGT1A1, CDON, CA6, ZNF969P, AC016712.1, DPF1, DRC3, DACT3, GTF2IRD1, RPS3AP26, TACC2, CTRC, RIMS2, FGD5P1, WTIP, ZNF382,
ZNF843, RPL15P3, UGT8, FUT2, PLA2G10, SLC28A2, PRKN, HAMP, SEC14L6, CORIN, PLPP2, RERG, RP11-100N21.1, DNAL1, FFAR1, DET1, UNC45B, SCRG1, A1BG, CHST5, NDUFAF6, FFAR2, EIF2B5, MOBP, ARPIN,
SULT2A1, KCTD19, SAMD5, BPHL, RPS3AP5, ZNF793, PCDHB1, HMGB1P8, RP11-267J23.1, ZDHHC8BP, LGI1, FPGT-TNNI3K, MAS1, HMGB1P39, SH2D3A, UQCRHL, AC104389.32, SLITRK2, RSPH10B, USHBP1, EEF1A1P11, FRG2, RSPH10B2, AC110926.4, PRELID3A,
TRPV3, TSLIG3C, SHH, SLC52A1, RND1, CAMK2B, GLB1L3, GALR1, RP11-567O18.1, HES2, OTUD7B, PLA2G4C, POPDC1, AC079354.6, AC083899.1, ZBTB8B, OR13I1P, CLCA3P, PGBD5, AC092570.4, RPLP0P2, RP11-355O1.7, ZNF283, AC137527.2, AGPAT5P1,
SHE, GJC1, TRIM69, RP11-153F5.2, AC007557.5, RPL7P6, AC079250.1, AC006335.10, ANKS4B, MSTN, RP5-1193P9.2, AC063956.1, AC063956.2, IGHVII-62-1, RP11-529J17.5, FXYD6P3, RP11-627K11.5, SLC47A1, RP11-17E15.1, AC005042.1, AC006499.9, AC007322.5, AC008622.1, AC008641.1, AC011380.1,
AC012363.1, AC016734.1, AC018902.1, AC022210.1, AC026449.1, AC055866.1, AC069499.1, AC073130.2, AC091304.1, AC098784.1, AC104581.1, AC105009.1, AC126407.1, AL049872.1, AL138751.1, AL158839.1, AL356135.1, AP001888.1, CR759815.1, CR847794.1, CT476828.15, CT476828.7, CT476828.8, CTD-2031P19.4, GU182354.5,
GU182358.3, HCG19P, IGHD1-1, IGHD1-14, IGHD1-20, IGHD1-26, IGHD1-7, IGHD1OR15-1A, IGHD1OR15-1B, IGHD2-21, IGHD4-11, IGHD4-17, IGHD4-23, IGHD4-4, IGHD4OR15-4A, IGHD4OR15-4B, IGHD5-12, IGHD5-18, IGHD5-24, IGHD5-5, IGHD5OR15-5A, IGHD5OR15-5B, IGHD6-13, IGHD6-19, IGHD6-25,
IGHD6-6, IGHD7-27, IGHV1OR16-2, IGHVIII-22-2, KRT18P53, NMTRS-TGA3-1, RP1-66C13.2, RP11-145M9.2, RP11-157B13.10, RP11-23E10.5, RP11-324E6.8, RP11-395E19.5, RP11-432M8.4, RP11-435I10.6, RP11-467N20.8, RP11-552E4.4, RP6-166C19.17, RP6-166C19.18, RP6-166C19.20, RP6-166C19.23, RPL41P5, TRBD1, TRDD1, TRDD2, TRDD3,
TSPY16P, USP9YP22, USP9YP24, WI2-1043J20.1, AC087651.1, GS1-388B5.8, TSPY21P, RP11-483E23.12, RP11-536P16.11, CH17-184J24.5, AC087499.8, CT47A6, CTD-2057D4.2, CTB-147N14.7, ELOCP10, ELOCP34, RP11-507A3.1, RP13-177J6.1, RP13-177J6.2, CYP3A137P, CH17-223I5.7, TRAPPC2P9, RP1-37N7.7, RP11-105L10.1, RP1-202I21.3

Transcription factor: ZNF570 (zinc finger protein 570)
